DNA-binding transcription activator activity
Bos taurus, Gene Ontology annotations

A DNA-binding transcription factor activity that activates or increases transcription of specific gene sets.

Identifier: GO:0001216
Parent terms: is a DNA-binding transcription factor activity
Child terms with annotated genes: DNA-binding transcription activator activity, RNA polymerase II-specific (283)
Aspect: molecular function
Evidence codes: IDA direct assay; IEA electronic annotation; ISS sequence or structural similarity

Genes annotated directly (4):
- CRX (cone-rod homeobox): enables, IDA (occurs in retina) PMID:18854042
- MYOD1 (myogenic differentiation 1): enables, ISS
- MYOG (myogenin): enables, ISS; IEA
- TBX6 (T-box transcription factor 6): enables, ISS

Genes annotated directly: enables, IEA (15):
NR4A3 NR5A1 GATA4 E2F5 FOXC2 MLXIPL HDAC5 ZNF341 NME2 BNC1 E2F1 HIF1A GRHL2 HSF5 MACC1

Further genes annotated to more specific terms (274):
ZNF76, GMEB1, REPIN1, MEIS3, RAX2, TFE3, SMAD3, LHX2, FOXF1, GLI2, E2F3, PBX1, ZNF613, HOXA7, BARHL2, MAFA, POU4F3, PRDM2, NRL, RFXAP, DMRT2, SOX14, CEBPB, HOXD13, SIX3,
MYF5, GLIS2, FEZF1, PAX1, DDIT3, ZBED4, NKX6-3, E2F2, NEUROD2, SOX7, NKX2-6, NEUROD1, NR6A1, GCM2, RORB, MESP1, CDC5L, EHF, NR4A2, ETV5, POU1F1, ELK1, MEIS2, JUN, SRY,
HOXD10, DLX2, GATA1, ETV4, KLF4, FOXJ2, ZNF175, FOXJ1, SIX2, AR, WT1, SRF, IKZF3, ZNF300, SP1, CDX4, REL, TWIST1, ZNF639, Q09YL7, HOXB1, PBX4, RAX, MEF2C, DMRT1,
NR1H4, ESR1, ARX, RFX5, ZNF212, RFX6, NR2E1, TBX20, VEZF1, CREBRF, CREB3L2, ELK4, STAT6, POU2F3, NFYA, NR4A1, NFE2L1, NFYB, NANOG, PHOX2A, CSRNP3, PTF1A, MITF, SMAD1, SIX5,
MEIS1, RBPJL, GATA2, ATMIN, HINFP, TBX21, ZNF276, ETS1, TFAP2E, HOXA10, NR3C1, SIX1, CARF, RBPJ, TCF21, PROX1, GSX1, SOX12, ASCL2, LEF1, ATF4, UBP1, RXRB, RREB1, NEUROD6,
TFDP2, ALX1, STAT5B, PRDM12, PHOX2B, E2F4, TFEB, TFCP2, FOSB, HOXB5, MYB, CEBPE, EBF4, ZSCAN21, TP63, OTX1, STAT3, SOX21, MLXIP, ATF6, NFIA, YY1, E4F1, CLOCK, NFKB2,
MAFG, NFE2L2, SOX1, PBX3, ELF1, PLAGL2, CTCFL, ESRRG, G3N1X6, HSF1, HOXD3, LOC781679, SOX17, EGR2, THAP11, TFAP2D, HAND1, LITAF, NPAS4, NR1H3, TFAP2C, MAF, SMAD2, ONECUT3, MIXL1,
DBP, HAND2, KMT2D, FOS, TCF12, IRF4, MEF2B, SOX11, MYC, SCX, JUND, SOX15, EBF1, LHX3, ELK3, GRHL3, NR1I3, ZFY, HOXC13, GRHL1, SOX30, KLF6, SREBF2, ELF3, PITX3,
HOXA13, NKX2-8, FOXH1, GABPA, SREBF1, FOXF2, JUNB, POU4F2, HNF4A, FOXR1, RELA, USF3, FOXO1, CEBPA, SPIB, CEBPG, TFAP2A, HOXB7, ATF6B, FOXC1, TLX1, TLX2, POU4F1, SOX9, ALX4,
GCM1, NKRF, IRF5, FOSL2, IRF1, SIX4, NFAT5, GLIS1, HEYL, ATF2, IRX3, TCF15, CASZ1, BHLHA15, NFATC3, FOXP3, GBX2, CREB3, ARNT2, ELF4, NFIC, NEUROG3, BACH1, HOXB2, USF1,
NKX2-2, MAFF, NHLH2, NR2E3, MYCN, MEF2A, ZNF580, NHLH1, ZNF395, FOXD2, BARHL1, MSGN1, PAX5, ZFX, HOXA1, ZNF555, HOXC11, ZNF750, ZNF579, FOXO3, PLAG1, ATF5, MYBL1, NR1I2
